Organism: Homo sapiens
Source: Rat Genome Database disease ontology annotations
Evidence codes: EXP inferred from experiment; IAGP association of genotype and phenotype; IDA direct assay; IEP expression pattern; IMP mutant phenotype; ISO sequence orthology; ISS sequence or structural similarity

Genes annotated directly (24):
- KIT (KIT proto-oncogene, receptor tyrosine kinase): IEP PMID:18028988
- FHIT (fragile histidine triad diadenosine triphosphatase): IDA PMID:15574200
- RARRES2 (retinoic acid receptor responder 2): EXP from CTD PMID:29653259
- CDKN2A (cyclin dependent kinase inhibitor 2A): IEP PMID:12203782
- LHCGR (luteinizing hormone/choriogonadotropin receptor): IEP PMID:11994539; ISO PMID:15967102
- AMH (anti-Mullerian hormone): disease progression, IEP PMID:19359032
- VEGFA (vascular endothelial growth factor A): IMP PMID:19524286
- FANCF (FA complementation group F): disease progression, IDA PMID:15574200 | susceptibility, ISO PMID:21915857
- FOXL2 (forkhead box L2): ISS from MouseDO
- CTNNB1 (catenin beta 1): ISO PMID:16488995; ISS from MouseDO
- WIF1 (Wnt inhibitory factor 1): ISO PMID:16488995
- MGMT (O-6-methylguanine-DNA methyltransferase): IAGP PMID:14970867
- SGK1 (serum/glucocorticoid regulated kinase 1): IEP PMID:11994539
- PRKAR2B (protein kinase cAMP-dependent type II regulatory subunit beta): IEP PMID:11994539
- CDKN2B (cyclin dependent kinase inhibitor 2B): IEP PMID:12203782
- PTGS2 (prostaglandin-endoperoxide synthase 2): IEP PMID:11994539
- LEPR (leptin receptor): EXP from CTD PMID:28861689
- ST14 (ST14 transmembrane serine protease matriptase): IEP PMID:16439987
- SMAD5 (SMAD family member 5): ISO PMID:17967875
- CMKLR1 (chemerin chemokine-like receptor 1): EXP from CTD PMID:29653259
- SMAD1 (SMAD family member 1): ISO PMID:17967875
- FSHR (follicle stimulating hormone receptor): IEP PMID:11994539
- CCND2 (cyclin D2): IEP PMID:11994539
- BMP4 (bone morphogenetic protein 4): ISO PMID:16488995

Further genes annotated to more specific terms (4):
AKT1, DICER1, GNAS, TERT

Disease: granulosa cell tumor
A sex cord-gonadal stromal tumor that has material basis in granulosa cells and arises from the sex cord stroma.
Identifier: DOID:2999
Synonyms: cancer of granulosa cells; Granulosa Cell Cancer; Granulosa Cell Cancers; granulosa cell neoplasm; Granulosa Cells Cancer; Granulosa Cells Cancers
Parent terms: is a sex cord-gonadal stromal tumor; is a ovarian cancer
Child terms with annotated genes: testicular granulosa cell tumor (4)
